Disease: autosomal recessive limb-girdle muscular dystrophy type 2H
Species: Danio rerio
Database: Alliance of Genome Resources disease annotations
Description: An autosomal recessive limb-girdle muscular dystrophy that has material basis in mutation in the gene encoding tripartite motif-containing protein-32 (TRIM32) on chromosome 9q.
Identifier: DOID:0110282
Synonyms: LGMD2H; LGMDR8; limb-girdle muscular dystrophy due to TRIM32 deficiency; limb-girdle muscular dystrophy type 2H; muscular dystrophy Hutterite type; sarcotubular myopathy
Parent terms: is a autosomal recessive limb-girdle muscular dystrophy
Evidence codes: IEA electronic annotation

Associated genes (4):
- trim2b (tripartite motif containing 2b): implicated via orthology, IEA based on tn (Dme)
- trim2a (tripartite motif containing 2a): implicated via orthology, IEA based on tn (Dme)
- trim32 (tripartite motif containing 32): implicated via orthology, IEA based on TRIM32 (Hsa), Trim32 (Mmu)
- trim3b (tripartite motif containing 3b): implicated via orthology, IEA based on tn (Dme)
